Gene set: cdca7
Organism: Homo sapiens
Source: Harmonizome dataset GeneRIF Biological Term Annotations
Set type: biological term
Association: gene-biological term associations from literature-supported statements describing functions of genes
Measurement: association by literature curation
cell division cycle associated 7. This gene was identified as a c-Myc responsive gene, and behaves as a direct c-Myc target gene. Overexpression of this gene is found to enhance the transformation of lymphoblastoid cells, and it complements a transformation-defective Myc Box II mutant, suggesting its involvement in c-Myc-mediated cell transformation. Two alternatively spliced transcript variants encoding distinct isoforms have been reported. [provided by RefSeq, Jul 2008] (NCBI Entrez Gene Database, 83879)

Genes (2):
- CDCA7 (cell division cycle associated 7)
- SP3 (Sp3 transcription factor)
